Organism: Homo sapiens
Source: GenCC gene-disease validity submissions

Genes (1):
- NBAS (NBAS subunit of NRZ tethering complex): definitive (autosomal recessive, Illumina) PMID:21227923 PMID:26073778; strong (autosomal recessive, Labcorp Genetics (formerly Invitae)) PMID:20577004 PMID:27789416; supportive (autosomal recessive, Orphanet) PMID:20577004; definitive (autosomal recessive, G2P) PMID:20577004 PMID:26073778; 1 more

Disease: short stature-optic atrophy-Pelger-Huët anomaly syndrome
Identifier: MONDO:0013889
